# GNL3

Organism: Homo sapiens
Source: miEAA, NPInter mature

microRNAs (4):
- hsa-miR-183-3p
- hsa-miR-615-3p
- hsa-miR-135b-5p
- hsa-miR-361-3p
